# GOBP_MONOACYLGLYCEROL_METABOLIC_PROCESS

Organism: Mus musculus
Source: MSigDB 2026.2.Mm, GO biological process

monoacylglycerol metabolic process

Members (14):
Dgat1 Dgat2l6 Abhd12 Faah Awat2 Mgll Fabp1 Dgat2 Abhd16b Abhd6 Abhd12b Pla2g4a Abhd16a Mogat2

Exact source: GO:0046462
